# Nkx2-3 (NK2 homeobox 3)

Organism: Mus musculus
Source: DoRothEA, low-confidence levels D and E
Confidence scale: A (highest, curated) to E (lowest, predicted from motifs or co-expression)

Confidence E, positive mode of regulation (540):
Plcb1 Tprkb Gnb5 Foxa2 Alg1 Slco1b2 Rpl10l Defa17 Ireb2 Klc2 Tmcc2 Hoxd13 Fbxl7 Wt1 Crhr2 Aamdc Il23r Sgk3 Zc3h18 Gramd1c Or14c43 Klf7 AY761185 Resf1 Tbc1d13
Map2k2 Utp18 Rnf14 Stard8 Acsl6 Elob Cfap141 Ccl24 4930579F01Rik Anxa10 Ret Nmnat2 Focad Serpinb3b Atp11b Cgref1 Pdcl2 Ceacam1 Garin5b Ripor2 Prr14 Ncoa7 Sec16a Commd5 Frmpd1
Fam193a Adgrg2 Amt Slc12a4 Parpbp Lrrc75a Or14c41 Wdr1 Zbtb8a Npr1 Kcnk4 Cuedc1 Actrt2 Mob1a Spmip9 Znrf4 Guca2b Mprip Chd5 Ndufb9 Rangrf Mtus1 Egr1 Defa36 Usp46
Slco1a4 Fscb Defa5 Dmrtb1 Arl14 Zc2hc1b Ogdhl Cyth4 Defa30 Defa22 Rsf1 Dhx32 Bclaf3 Itsn1 Abcg1 Syt9 Nap1l4 Dhx58 Met Kank1 Gtpbp6 Atoh1 Cyp2r1 Rpusd4 Sgcb
Cd244a Gcfc2 Capn5 Hnrnpa1 Ube2e1 Ciz1 Olfr301 Fgf17 Utp14a Prkg2 Dennd2a Nos3 Pnpla7 Btbd2 Kcnc2 Atp2a1 Defa21 Fam184a Atg4b Cst9 Ccdc185 Mbtd1 Spata31d1d Pdha2 Stat4
Add3 Semg1 Defa41 Papolg Rgs8 Drc8 Nom1 Defa27 Asap2 Prr5l Odam Epha6 Bcas3 Dlg1 Slc44a5 Mvp Cep295 Mab21l2 Cacul1 Or4p4 Pfkfb2 Mroh2a Slc6a19 Dcn Or14n1
Scgb3a2 Slc25a35 Dnajc5g Ackr4 Alpi Cst6 P4ha2 Slc36a3 Alppl2 Dll1 Rab30 Cd320 Trpv6 Slco1a5 Cyp2c55 Mtpap Fis1 Trpm3 Spaca7 Bpifa3 Kctd1 Cylc1 Sbno1 Or14c39 Defa37
Ddx19b Casq1 Atxn10 Tanc1 Slc2a2 Igsf1 Arhgap25 Cep135 Mga Trim35 Plb1 Tmem68 Ccr4 Wdr72 Fam193b Upp1 Pir Slco1a6 Ugt1a8 Pigr Dach1 Sox5 Tas2r126 Ppp1r3f Hnf4g
Sun1 Rxfp1 Camkk1 Lca5l Dyrk4 Baiap3 B3gnt3 Wwp2 Ttc28 Cd164l2 Dusp9 Serpinb3c Apoa5 Cstdc2 Lrp8 Defa34 Cln3 Sema4b Scrn3 Tmem100 Tiam2 Defa31 Tc2n Slc40a1 Or14c40
Muc17 Spata16 Pth Bin3 Tbc1d21 Slc13a3 Pkd1 Rmnd1 Nrn1l Clpb Arpp21 Slco1a1 Cacna1h Arhgef33 Spata31d1c Matcap2 Akap7 Lig4 Aqp1 Slc22a6 Asb14 Defa3 Arhgap45 Psmg4 Tanc2
Gpank1 Slc6a8 Gca Serpinb3a Il20rb Pglyrp2 Poglut3 Cdyl Serpinb3d Morn4 Adora1 Itsn2 Hbs1l Arhgap27 Fshb Tbc1d23 Tmem270 Hacd1 Gngt1 Isl1 Ulk4 Defa24 Gale Defa32 Lpo
Foxk1 Supt5 Dzip1 Ceacam10 Pcdhb18 Sergef Uvrag Slc30a2 Tns2 Defa25 Otx2 Mitf Morn3 Slc37a4 Fam98a Dtl Lrrc37a Pla2g4b Lix1l Pcdh9 Defa23 Prpf4b Ugt1a9 Ncald Camk1
Zfy1 Mmp8 Ptk2b Zfp219 3110001I22Rik Rab9 Lypd6 Ppfia1 Kremen2 Golga4 Defa20 Csnk2b Defa26 Csn3 Rangap1 Il36a Zfp385a Add1 Ipo4 Etfrf1 Zpbp2 Zbtb8b Cyb5r1 Slco6d1 Hnf1b
Flvcr2 Defb36 Kng1 Serpinb12 Defa43 Foxo3 Serpina6 Clip1 Arhgef6 Chmp7 Hand1 Hao1 Sema6a Slc13a1 Il27ra Cavin2 Defa38 Acot6 Spata3 Cldn6 Fancb Zc3h7a Trappc3l BC049715 Jazf1
Tmem39b Haus8 Tnr Otop3 Mettl4 Cbx6 Pou6f2 Zfy2 Ube2o Krtap8-1 Pdzd8 Trpc7 Prodh2 Shoc1 Defa29 Tex55 Kif13a Limch1 Cxcl5 F5 Traf5 Slco6c1 Jmjd1c Sprr4 Or14c46
Adgrg7 Prkar1a Mapre3 Myod1 Dcaf8 Ank2 Garin5a Dmrtc2 Mogat2 Prrc2b Ulbp1 Tm4sf5 Taok3 Aak1 Nln Art5 Sdcbp2 Tpte Spaca1 Asap3 Defa35 Serpinb11 Amph Agpat4 Neil1
Chrm3 Ifi44 Zfr Nisch Kmt2c Camkk2 Phactr3 Cetn1 BC055324 Defa40 Cldn9 Six6 Slc5a8 Lysmd3 Ranbp9 Ccdc59 Foxn3 Clstn3 Garin4 Bpifa1 Mdh2 Kng2 Plxnc1 Pfas Elapor2
S100a14 Defa33 Dlg5 Krtap4-7 Scube3 Tbx2 Apcs Adam2 Hopx Gh Pphln1 Casr Rdh8 Sppl2c Aqp2 Rab25 Defa28 Dnaja3 Vegfa Inpp5b Spg11 Defa2 Dnajc21 Svs3b Uncx
Plekhg5 Ddx4 Ccl11 Gak Nup42 Dnpep Tnnc2 Bpifa5 Spata31d1a Hp1bp3 Akp3 Ehbp1 Spata31d1b Kif2b Tfec Maml2 Ugt1a10 Sdc2 Ces4a F7 Tlx1 Anxa6 Ddx19a Pcdh17 Umod
Svs3a Ccdc70 Slc17a4 Ly6g5b Otos Sgip1 Plec Serpina7 Bsg H2-Eb2 Zdhhc13 Slc25a23 A130010J15Rik Dntt Garin3 Fam151a Galnt12 Kpna7 Ddx28 Madcam1 Mbl2 Ebag9 Isx Defa39 Krtap5-2
Barx1 Gata5 Snx21 Adam30 Adad1 Cylc2 Utp14b Cacna1b Ddx56 9430015G10Rik Kdm5d Phyhip Nrg1 Daxx Tep1 Ceacam2 Fus Prrt3 Mt4 Hmgb1 Cabs1 Defa42 Cpn1 Slc1a7 Cldn19
Or14c45 Zfp511 Tomm7 Herc2 Sbf2 Cyth3 Gsdma Ccer1 Stpg1 Clptm1 Dnal1 Cacng5 Tax1bp3 Fam135b Papss2
